# Signaling by WNT in cancer

Organism: Homo sapiens
Source: miEAA, miRPathDB Reactome mature

microRNAs (14):
- hsa-miR-199a-5p
- hsa-miR-221-3p
- hsa-miR-26a-5p
- hsa-miR-29a-3p
- hsa-miR-29c-3p
- hsa-miR-31-3p
- hsa-miR-3138
- hsa-miR-34c-3p
- hsa-miR-374b-5p
- hsa-miR-3977
- hsa-miR-410-3p
- hsa-miR-493-3p
- hsa-miR-5010-3p
- hsa-miR-6505-5p
